Cryptopygus antarcticus: curated Gene Ontology annotations
Source: UniProt-GOA
Evidence codes: IC inferred by curator; IDA direct assay

extracellular region (cellular component, GO:0005576)
- D3GDK4 (Endoglucanase): located in, IDA PMID:24848382
- B4XC07 (Mannan endo-1,4-beta-mannosidase): located in, IC PMID:25082572

cellulose catabolic process (biological process, GO:0030245)
- D3GDK4: involved in, IDA PMID:22333528; involved in, IDA PMID:24848382; involved in, IDA PMID:28156112

mannan catabolic process (biological process, GO:0046355)
- B4XC07: involved in, IDA PMID:18579426; involved in, IDA PMID:25082572

xylan catabolic process (biological process, GO:0045493)
- D3GDK4: NOT involved in, IDA PMID:28156112

cellulase activity (molecular function, GO:0008810)
- D3GDK4: enables, IDA PMID:22333528; enables, IDA PMID:24848382; enables, IDA PMID:28156112

glucan endo-1,3-beta-D-glucosidase activity (molecular function, GO:0042973)
- C1IE32 (Glucan endo-1,3-beta-glucosidase): enables, IDA PMID:20079869

mannan endo-1,4-beta-mannosidase activity (molecular function, GO:0016985)
- B4XC07: enables, IDA PMID:18579426; enables, IDA PMID:22333528; enables, IDA PMID:25082572

oligosaccharide binding (molecular function, GO:0070492)
- B4XC07: enables, IDA PMID:25082572

polysaccharide binding (molecular function, GO:0030247)
- B4XC07: enables, IC PMID:25082572
